Organism: Homo sapiens
Source: Harmonizome dataset GeneSigDB Published Gene Signatures
Set type: PubMedID
Association: gene-PubMedID associations by PubMedID of publication reporting gene signature
Measurement: association by data aggregation

Genes (199):
ABCB7, ABI2, ABLIM2, ABO, ACP1, ACVR1C, ADAM9, AGPS, AKR1C2, AKR1C4, ALKBH1, ARFGEF1, ARPP19, ARTN, AUTS2, BCL11A, BIRC7, BOLA1, CACFD1, CACNA1I, CALD1, CAMK4, CCL17, CCND2, CCR2,
CDC37, CDC42BPG, CDS2, CITED2, CNGB1, COG1, COL7A1, COMMD5, CUL5, CXCR5, CYTH2, DBNL, DDC, DHPS, DLG1, DOP1A, DPYSL5, EGLN1, EI24, FAF1, FAIM2, FAM50A, FBXO22, FGF12, FKBP4,
FLT3LG, FTCD, GALNT9, GCC1, GGT1, GMCL1, GNG2, GPR39, GSPT1, GTF2F1, HCFC2, HIP1, HOXA10, HRG, HUNK, IDH2, IDH3G, IL2, IL27RA, IL36A, INPP5E, INSR, INTS1, INTS11, ITSN2,
KAT5, KCNG1, KLHL20, LAT2, LCMT1, LDB1, LDB3, LIN37, LONP1, LSM7, LSR, LYN, MACROH2A1, MALT1, MAP1A, MAP2K2, MAP4K2, MAPK1, MAPK14, MAST4, MED16, MED6, MEIS3, MIB2, MIF,
MLX, MMS19, MRPL2, MRPS18C, MTARC2, MUC3A, MUC4, MUC5AC, NANOG, NCBP1, NCOR1, NDUFS7, NDUFS8, NFIX, NNT, NRM, NSD2, NUDT1, NUDT16, NUDT21, OPRL1, OSBPL5, OXSM, P2RY4, PACSIN1,
PAIP2, PALLD, PAPPA, PBRM1, PDK3, PEX3, PGAP6, PHTF2, PIP4K2B, PMS2CL, POLR2I, POLRMT, PPM1G, PPOX, PPP1R3E, PREB, PRKD2, PRLR, PRRG1, PSD4, PSEN1, PTGER3, PTK2, RAB11FIP3, RAB2A,
RAB3GAP1, RAB40B, RAP2A, RHOF, RMDN3, RN7SK, ROPN1, RPP38, RTCA, SBF1, SDHB, SEPHS1, SERGEF, SIN3A, SKI, SLC25A11, SLC46A1, SLC6A15, SMG6, SMYD4, SNCG, SNX1, SORBS1, SPAG8, STAB1,
STK24, TAF12, TBCD, TCEA2, TEAD2, TEX22, TNFRSF25, TNS1, TP53RK, TPSAB1, TRIM29, TRPS1, TRRAP, TSLIG3C, TUBB4B, TUBD1, TWIST2, UBE2M, UBE4B, USP37, WDR33, XPO4, YIPF6, ZNF423

Set: 18768393-SuppTable1
Study: PMID:18768393
Link: http://genesigdb.org/genesigdb/signaturedetail.jsp?signatureId=18768393-SuppTable1
